Organism: Mus musculus
Source: miEAA, GO Annotations indirect mature

microRNAs (2):
mmu-miR-15a-5p, mmu-miR-362-5p

microRNA set: BAT3 complex binding (GO:1904288)
